ANGPTL2 (Homo sapiens): relations recorded in MSigDB transcription factor motif sets

ANGPTL2 has its expression controlled by AHR; AR; ATF3; CEBPA; CRX; GTF3A; LEF1; NR3C1; PAX5; PITX2; REPIN1; SPI1; TCF12; TFAP2C; TFAP4; ZIC3.